Organism: Mus musculus
Source: miEAA, miRTarBase mature

microRNAs (2):
mmu-miR-3473c, mmu-miR-343

microRNA set: Dpcr1
